Gene set: chromosome (GO:0005694)
Species: Caenorhabditis elegans
Database: WormEnrichr library Coexpression Predicted GO Cellular Component 2018
Set type: genes predicted for the term from their co-expression with genes already linked to it

Genes (34):
ani-1, ctf-4, cyk-4, efl-1, emb-5, glp-1, gon-4, hcp-1, hcp-4, hcp-6, him-1, hira-1, hsr-9, icp-1, isw-1, lex-1, mcm-4, mes-4, mre-11, nasp-2, npp-10, orc-1, pig-1, plk-1, pold-1,
pole-1, scc-1, sin-3, smc-4, tim-1, top-2, ubr-5, wee-1.3, zen-4
